Disease: obesity due to pro-opiomelanocortin deficiency
Species: Homo sapiens
Database: GenCC gene-disease validity submissions
Identifier: MONDO:0012335

Genes (1):
- POMC (proopiomelanocortin): moderate (autosomal recessive, Ambry Genetics); strong (autosomal recessive, Genomics England PanelApp); strong (autosomal recessive, Labcorp Genetics (formerly Invitae)) PMID:10470087 PMID:10652501; supportive (autosomal recessive, Orphanet) PMID:24354022; 1 more
